# Broad hallux phalanx

Organism: Homo sapiens
Source: Enrichr library DisGeNET
Set type: genes associated with a disease
Resource: https://www.disgenet.org

Genes (11):
- EFNB1 (ephrin B1)
- ROR2 (ROR family WNT receptor 2)
- GLI3 (GLI family zinc finger 3)
- SALL4 (spalt like transcription factor 4)
- NXN (nucleoredoxin)
- FGFR1 (fibroblast growth factor receptor 1)
- SUMF1 (sulfatase modifying factor 1)
- KCNJ8 (potassium inwardly rectifying channel subfamily J member 8)
- ABCC9 (ATP binding cassette subfamily C member 9)
- FGFR2 (fibroblast growth factor receptor 2)
- FLI1 (Fli-1 proto-oncogene, ETS transcription factor)
